Organism: Homo sapiens
Source: LncTarD

Positively regulated targets (1):
- NLUCAT1: Lung adenocarcinoma, chemosensitivity(-);apoptosis process(-); PMID 31417181

Regulator (lncRNA or gene): EPAS1 (endothelial PAS domain protein 1)
